Organism: Homo sapiens
Source: Enrichr library GO Biological Process 2026
Set type: genes annotated to a Gene Ontology biological process
Resource: http://www.geneontology.org/

Genes (47):
- MMP3 (matrix metallopeptidase 3)
- TPSAB1 (tryptase alpha/beta 1)
- CTSK (cathepsin K)
- DYRK3 (dual specificity tyrosine phosphorylation regulated kinase 3)
- MMP9 (matrix metallopeptidase 9)
- ADAM10 (ADAM metallopeptidase domain 10)
- ADAM8 (ADAM metallopeptidase domain 8)
- PLAAT1 (phospholipase A and acyltransferase 1)
- PLG (plasminogen)
- LAMC1 (laminin subunit gamma 1)
- MMP8 (matrix metallopeptidase 8)
- MMP1 (matrix metallopeptidase 1)
- CMA1 (chymase 1)
- WASHC1 (WASH complex subunit 1)
- ADAM15 (ADAM metallopeptidase domain 15)
- MMP14 (matrix metallopeptidase 14)
- CTSG (cathepsin G)
- ADAMTS15 (ADAM metallopeptidase with thrombospondin type 1 motif 15)
- FLOT1 (flotillin 1)
- KLK5 (kallikrein related peptidase 5)
- ENG (endoglin)
- KLK7 (kallikrein related peptidase 7)
- PRSS1 (serine protease 1)
- PLAAT3 (phospholipase A and acyltransferase 3)
- KLK4 (kallikrein related peptidase 4)
- ELANE (elastase, neutrophil expressed)
- MMP19 (matrix metallopeptidase 19)
- MMP12 (matrix metallopeptidase 12)
- MMP13 (matrix metallopeptidase 13)
- MMP15 (matrix metallopeptidase 15)
- MMP11 (matrix metallopeptidase 11)
- ADAMTS4 (ADAM metallopeptidase with thrombospondin type 1 motif 4)
- TMPRSS6 (transmembrane serine protease 6)
- MMP2 (matrix metallopeptidase 2)
- ADAMTS5 (ADAM metallopeptidase with thrombospondin type 1 motif 5)
- KIF9 (kinesin family member 9)
- NOXO1 (NADPH oxidase organizer 1)
- SH3PXD2B (SH3 and PX domains 2B)
- MMP10 (matrix metallopeptidase 10)
- RSPH6A (radial spoke head 6 homolog A)
- EXOC8 (exocyst complex component 8)
- PRSS2 (serine protease 2)
- CTSV (cathepsin V)
- CTSS (cathepsin S)
- MMP7 (matrix metallopeptidase 7)
- FURIN (furin, paired basic amino acid cleaving enzyme)
- SMAD7 (SMAD family member 7)

Gene set: Cellular Component Disassembly (GO:0022411)
